Organism: Homo sapiens
Source: Harmonizome dataset DisGeNET Gene-Disease Associations
Set type: disease
Association: gene-disease associations curated from genetic association studies
Measurement: genetic association by data aggregation from genome-wide association and other genetic association studies

Genes (14):
- CALCA (calcitonin related polypeptide alpha)
- CDKN1B (cyclin dependent kinase inhibitor 1B)
- CRH (corticotropin releasing hormone)
- EGFR (epidermal growth factor receptor)
- GHRL (ghrelin and obestatin prepropeptide)
- GHSR (growth hormone secretagogue receptor)
- GRP (gastrin releasing peptide)
- KRAS (KRas proto-oncogene, GTPase)
- LMNA (lamin A/C)
- MEN1 (menin 1)
- NR4A3 (nuclear receptor subfamily 4 group A member 3)
- POMC (proopiomelanocortin)
- PYGM (glycogen phosphorylase, muscle associated)
- TP53 (tumor protein p53)

Gene list: Carcinoid Tumor Of Lung
Link: https://www.disgenet.org/browser/0/1/0/C0280089
